# ENTH domain

Organism: Homo sapiens
Source: Harmonizome dataset InterPro Predicted Protein Domain Annotations
Set type: protein domain
Association: protein-protein domain associations by sequence similarity to domain signatures
Measurement: association by computational motif search

Genes (9):
CLINT1, ENTHD1, EPN1, EPN2, EPN3, HIP1, HIP1R, PICALM, SNAP91

Link: https://www.ebi.ac.uk/interpro/entry/IPR013809
